# NCIH1975

Organism: Homo sapiens
Source: Harmonizome dataset CCLE Cell Line Gene CNV Profiles
Set type: cell line
Association: gene-cell line associations by copy number variation of gene across cell lines
Measurement: copy number variation by microarray

High copy number (862):
RBFOX2, KIR2DL4, ZNF90, ZNF682, ZNF506, LINC00663, GINS1, NDUFA13, YJEFN3, CILP2, TSSK6, GMIP, LPAR2, ATP13A1, PBX4, ZNF737, ZNF93, ZNF253, ZNF101, ZNF714, ZNF738, ZNF708, ZNF493, ZNF85, ZNF430,
ZNF610, MIR643, ZNF766, ZNF480, ZNF626, MAU2, MIR1270, ZNF826P, ZNF486, SUGP1, HAS1, FPR1, LOC154761, CTAGE6, EPHA1-AS1, ZNF728, ZNF431, HDAC9, ZNF880, ZNF528, PPP2R1A, FAM90A27P, BIRC8, ZNF137P, ZNF701,
ZNF83, GATAD2A, ZNF98, ZNF729, ZNF429, CPA6, ZNF845, ZNF765, ZNF525, LINC00664, LILRP2, LILRB1, LILRB4, ZNF808, ZNF534, VN1R4, VN1R2, ZNF677, ZNF726, HAVCR1P1, ZNF600, ZNF611, ZNF320, ZNF100, LOC641367,
ZNF14, ZNF676, ZNF99, FPR2, ZNF91, ZNF724, NCR1, NLRP7, ZNF836, CTAGE15, LILRA1, ZNF816, ZNF702P, ZNF160, ZNF577, ZNF613, ZNF578, ZNF347, ZNF415, ZNF254, ZNF43, TPM3P9, ZNF530, ZNF134, ZNF154,
ZNF551, ZNF586, ZNF671, ZNF776, GOLGA2P9, TCAF2, PEG3, PEG3-AS1, ZNF667-AS1, ZNF471, MIMT1, ZNF17, VN1R1, ZNF749, ZNF304, TRAPPC2B, ZNF547, ZNF543, ZNF548, ZNF460, POTEH, NPAS4, MRPL11, ZNF416, ZIK1,
ZNF773, ZNF419, ZNF772, ZNF550, ZNF417, FPR3, ZNF544, FKBP1AP1, ZNF587B, ZNF587, ZNF814, ZNF552, LAIR2, LILRA2, KIR3DX1, ZNF329, ZNF274, ZSCAN1, ZNF135, TMEM86B, PPP6R1, HSPBP1, NLRP2, ZNF211, ZSCAN4,
ZSCAN18, SMIM17, ZNF835, ZIM2, MIR1208, ZNF492, ZNF649, VSTM1, FAM226A, FAM226B, OSCAR, TARM1, ZNF8, NLRP5, ZNF667, MIR4754, A1BG, A1BG-AS1, ZNF497, ZSCAN22, ZNF837, EPS8L1, ZNF813, ZNF761, ZNF208,
ZFP28, ZNF628, NAT14, ISOC2, UBE2S, SHISA7, GP6, AURKC, ZNF805, LOC100128398, TMEM150B, BRSK1, RPL28, COX6B2, TMEM238, TMEM190, KMT5C, GARIN5B, IL11, RDH13, ZIM3, DUXA, USP29, NDUFA3, ZSCAN5B,
TFPT, HNRNPA1P10, CNOT3, LENG1, TMC4, PRPF31, GALP, ACTN3, MBOAT7, CCDC87, CTSF, ZNF444, ZDHHC24, BBS1, TSEN34, LAIR1, LILRA4, LILRB5, LILRA5, RPSA2, ZNF681, ZNF675, LILRB2, ZNF616, ZNF841,
ZNF614, RGPD4-DT, TNNT1, PTPRH, DNAAF3, TNNI3, SYT5, ZNF350, OR11H1, KIR3DL3, ZNF816-ZNF321P, ZNF321P, ZNF256, ZNF470, ZNF665, MYADM, CACNG6, CACNG8, MIR935, C19orf18, ZNF606, ZNF582, ZNF583, ZNF542P, ZNF582-DT,
NLRP8, DPRX, LOC284379, MIR498, MIR1323, MIR512-2, MIR512-1, MIR517B, MIR520G, MIR520D, MIR519E, MIR515-1, MIR520E, MIR515-2, MIR518D, MIR516B1, MIR518A2, MIR517C, MIR517A, MIR520B, MIR518F, MIR522, MIR518B, MIR525, MIR518A1,
MIR518C, MIR518E, MIR523, MIR526B, MIR1283-1, MIR519A1, MIR520C, MIR527, MIR520A, MIR526A1, MIR524, MIR520F, MIR519D, MIR519C, MIR516A1, MIR520H, MIR521-2, MIR521-1, SBK3, SBK2, SSC5D, ZNF579, FIZ1, MIR1207, ZNF418,
ZNF264, ZNF71, ZNF787, DPP3, PELI3, RBM4B, SPTBN2, ZNF549, MIR4752, RPS9, NLRP13, KIR2DL3, CACNG7, LENG9, CDC42EP5, LENG8, TTYH1, PRKCG, ZNF28, PPP1R12C, ZNF331, MIR1283-2, MIR526A2, MIR516B2, MIR519B,
MIR516A2, MIR519A2, ZNF257, ZNF524, ZNF865, TOP6BL, RCE1, LRFN4, ZNF784, ZNF581, CCDC106, ZNF580, U2AF2, ZNF432, NLRP4, NLRP11, ZNF615, ZNF468, RBM14, CCS, RBM14-RBM4, RBM4, LILRA3, MIR1206, ZSCAN5A,
SNORA79, SEL1L, GTF2A1, NLRP12, MIR372, MIR373, MIR371B, MIR371A, SYT12, MIR1205, CEP128, NALF1, FOXN3, C11orf86, EPN1, DIO2, DIO2-AS1, LILRB3, LCE1D, FOXN3-AS2, FOXN3-AS1, STON2, RHOD, LINC01148, SPATA7,
KCNK10, GPR65, HISLA, TTC8, PC, SLIRP, SLIRP-OT1, ALKBH1, ESRRB, LRRC74A, ANGEL1, VASH1, ADCK1, ZDHHC22, CIPC, IRF2BPL, GSTZ1, NOXRED1, TMED8, VIPAS39, AHSA1, ISM2, LILRA6, LOC646862, ZNF584,
PREX2, NLRP9, ZC3H14, FLRT2, SAMD15, MIR1260A, NGB, POMT2, TMEM63C, SPTLC2, SLC27A5, ZBTB45, YWHAH-AS1, YWHAH, EFCAB11, LOC286189, LINC00842, SLC5A4, RFPL2, ZNF132, EML5, PTPN21, GALC, LOC100505718, NUDT8,
MIR548H4, GARIN2, CCDC196, SLC10A1, SNW1, CCDC177, ZFYVE1, DCAF4, RBM25, AP1B1P1, SLC5A1, TBC1D28, NRXN3, ERH, GALNT16, PVT1, ZNF324, ZNF446, TDP1, DCAF5, ZNF324B, ADAMTS10, SSH3, ANKRD13D, GRK2,
FBXO7, TIMP3, PSMC1, DRG1, EIF4ENIF1, RPS5, TRIM28, CHMP2A, UBE2M, TBX10, AP5M1, C8orf34, NRDE2, RFPL3S, RTCB, RFPL3, LOC339666, ACY3, ALDH3B2, BPIFC, ATP6V1D, PLEK2, EIF2S1, TMEM229B, MARCHF2,
HNRNPM, TTC9, ADAM20, MED6, ADAM20P1, ADAM21, MAP3K9, SYNJ2BP, PAPLN, PSEN1, SRSF5, LOC100289511, ADAM21P1, COX16, SYNJ2BP-COX16, SLC8A3, SMOC1, SUSD6, CENPBD2P, CHURC1, GPX2, MIR4706, SLC39A9, LOC100506321, RAB15,
SPTB, AKAP5, ZBTB25, PLEKHG3, ZBTB1, HSPA2, TEX21P, MTHFD1, PPP1R36, MIR4708, PATZ1, PIK3IP1, FUT8-AS1, PISD, KANK3, RPS28, EXD2, RAB11B-AS1, ANGPTL4, MIR4999, ACTL9, MYO1F, ACTN1, RDH11, VTI1B,
RDH12, CARNS1, PPP1CA, TBC1D10C, LINC00642, POLD4, KDM2A, KCNK13, MIR1204, EXOC5, PRR14L, PALS1, PIGH, RAB11B, DEPDC5, ZNF414, PRAM1, PLEKHH1, PLEKHD1, NUMB, LOC145474, SNORD56B, PCNX1, ZFP36L1, DPF3,
SFI1, MZF1, LOC100131691, FUT8, GPHN, FNTB, MAX, CHURC1-FNTB, WDR89, ESR2, MIR199A1, MIR4748, TMED1, ZFYVE26, C19orf38, OR2Z1, DOC2GP, ARG2, KCNH5, GPR152, RPS6KB2, PTPRCAP, CORO1B, CLCF1, LOC100130987,
RAD9A, ZNF177, ZNF559, ZNF699, ZNF559-ZNF177, ZNF266, OR7E24, OR7D4, MBD3L1, ZNF558, OR7D2, ZNF317, MUC16, TSHR, CCDC198, NAA30, KIAA0586, DACT1, GPR135, L3HYPDH, MIR4764, JKAMP, SLC35E4, MIR3200, PES1,
TCN2, SEC14L6, DUSP18, GAL3ST1, TOMM20L, TIMM9, SIPA1L1, GPHB5, NDUFA7, RNF185, MIR3928, YIPF2, TIMM29, SGPP1, SYNE2, CARM1, PPP2R5E, SIX6, C14orf39, SIX1, INPP5J, PLA2G3, PSMA3, ARID4A, PSMA3-AS1,
DAAM1, ILF3-DT, AIP, PITPNM1, CDK2AP2, GSTP1, CABP2, NDUFV1, RHOJ, CALM1, CABP4, TMEM134, OR7G1, OR7G3, OR7G2, OR1M1, ZNF121, ZNF562, ZNF561, ZNF561-AS1, CABP7, UQCR10, SMTN, NIPSNAP1, DHRS7,
PCNX4, PPM1A, TRMT5, SDC4P, SEC14L4, CCDC175, SEC14L3, SERTAD4BP, ACTR10, TUG1, SIX4, MIR3199-2, MIR3199-1, PITPNB, TTC28-AS1, SEC14L2, RNF215, MTFP1, SELENOM, RGS6, SYN3, RTN1, RFPL1, RFPL1S, MIR1238,
ATG4D, MIR638, CDC50B, QTRT1, SLC44A2, ILF3, DNM2, MORC2-AS1, ZNF812P, FBXL12, ZNF846, UBL5, PIN1, MNAT1, THOC5, ZNF560, SLC38A6, ZMAT5, SYT16, MORC2, XBP1, MN1, CCDC157, KIAA1656, LIMK2,
ASCC2, RAD51B, CDKN2D, VMP1, AP1M2, KRI1, ZNF426, NF2, ARMH4, SNAPC1, HIF1A-AS2, MYC, ZNRF3-AS1, SLC35F4, SMARCA4, SWSAP1, RAB3D, TMEM205, PLPPR2, CCDC159, KEAP1, SPC24, MIR21, RHBDD3, EMID1,
FCAR, ZNRF3, OSBP2, GAS2L1, HIF1A, CASTOR1, CCDC117, TBC1D10A, OLFM2, RDH8, SHFL, C3P1, COL5A3, HSCB, CHEK2, LDLR, ACP5, ZNF653, ZNF627, PRKCSH, CNN1, ELAVL3, ODAD3, ECSIT, RGL3,
ELOF1, EPOR, C22orf31, SNORD125, MIR3653, AP1B1, RASL10A, EWSR1, ZNF490, SNORD105, SNORD105B, PPAN, ANGPTL6, KREMEN1, EIF3G, P2RY11, PPAN-P2RY11, S1PR5, MRPL4, ICAM1, MIR4322, S1PR2, ICAM5, DNMT1, ICAM4,
CCT8L2, TPTEP1, PRKCH, OSM, LIF, HORMAD2, SF3A1, TSPAN16, LINC03033, ZNF763, ZNF625, ZNF433, ZNF136, ZNF878, ZNF844, FDX2, ZGLP1, RAVER1, MIR1181, CDC37, KANK2, ANGPTL8, ZNF700, ZNF833P, ZNF441,
ZNF823, ZNF439, ZNF69, ZNF788P, ZNF20, ZNF625-ZNF20, ICAM3, ZNF791, ANKRD62P1-PARP4P3, TYK2, C22orf42, ZNF564, ZNF44, DOCK6, TUBD1, ZNF491, ZNF440, SNORD41, FBXW9, MAN2B1, DHPS, WDR83, WDR83OS, TNPO2, TRIR,
GET3, DNASE2, BEST2, HOOK2, CASC8, ZNF563, ZNF442, CD320, FARSA, GCDH, SYCE2, KLF1, MTMR3, MTFR1, POU5F1B, RAD23A, GADD45GIP1, RTBDN, CALR, JUNB, MAST1, RNASEH2A, PRDX2, ERVV-2, STX10,
IER2, NACC1, TRMT1, LYL1, ZNF709, ARMC1, LOC401463, BHLHE22, LINC00251, ERVV-1, ZNF799, PDE4A

Low copy number (503):
TTC9B PLD3 ZFP36 NCCRP1 HIPK4 GMFG EML2 SUPT5H MIR330 PRX LGALS17A PSMC4 RTN2 MAGEA4 DYRK1B HMGB3 LEUTX LOC100294145 TIMM50 IFNL1 ERCC1 MIR4530 MAP3K10 FATE1 ZNF546
EML2-AS1 CLC EID2B GPR50 FOSB MIR452 EOLA2-DT SYCN CCNP GTF3A BLVRB LGALS14 LGALS16 LGALS13 PAK4 PAF1 CKM POLR1G SAMD4B MIR641 PPM1N STK24 IFNL3 PPP1R13L IFNL2
SERTAD3 SERTAD1 CYP2G1P DLL3 MIR4330 MED29 SELENOV LOC100129935 PLEKHG2 ZNF780A ZNF780B GPR4 LRFN1 RPS16 EID2 CYP2S1 CYP2B7P CYP2A13 AXL CEACAM1 ZNF574 ARHGEF1 RPS19 ZNF526 DEDD2
FBL CD79A GRIK5 DMRTC2 ATP1A3 CXCL17 GSK3A RABAC1 LYPD4 ERF NUMBL ITPKC ACTMAP SNRPA EGLN2 RAB4B MIA RAB4B-EGLN2 MIA-RAB4B B3GNT8 CEACAM21 ERICH4 DMAC2 CEACAM4 PCAT19
HNRNPUL1 CCDC97 CCDC7 CEACAM3 PKHD1 SHKBP1 LTBP4 VMA21 AKT2 CEACAM5 LIPE POU2F2 PRR19 C19orf47 PAFAH1B3 MIR4323 LOC100505622 CALCRL PRRG3 CNGA2 VASP MARK4 CEACAM6 EOLA2 CNFN
CD99L2 CIC TMEM145 KLC3 COQ8B LINC00161 FUT9 MAGEA5P LINC00598 GABRE LOC100533997 PASD1 SPTBN4 PPP1R14C CCSER1 KLRC2 MIR3170 MTIF3 POLR1D GSTT4 RASL11A SNORD102 SNORA27 RPL21 CYP2F1
MEDAG PFKP HMGB1 USPL1 SLC46A3 POMP MEGF8 WDR27 GSX1 CDX2 URAD USP12 PDX1 OR2T29 ARL17A TEX26-AS1 LINC00398 NSFP1 MTUS2-AS1 CFHR3 PAN3-AS1 LINC00297 OPA3 CYP2B6 LOXL2
NCKAP1 LINC00544 UBL3 LINC00426 GSTM2 LINC01387 LINC00479 KANK4 COL22A1 CYP2A7 KCNJ3 FARP1 PAN3 KATNAL1 ATP5F1EP2 FCGBP NALCN-AS1 RNU6-78P N4BP2L1 ZAR1L CEP112 STARD13-AS HSPH1 MICOS10P1 N4BP2L2-IT2
CCNA1 SERTM1 RFXAP MAB21L1 EXOSC8 ALG5 KBTBD7 KBTBD6 MIR320D1 RFC3 MIR621 MRPS31 GTF2H2 LOC647859 LINC00423 N4BP2L2 GATB CYP2A6 OR7E37P SMIM2-IT1 NAA16 NIBAN1 MTRF1 CCDC169 SUGT1P3
WBP4 KCTD4 NUFIP1 KL LINC00330 TSC22D1-AS1 GTF2F2 MIR5006 NRAD1 TPT1 SNORA31 VWA8-AS1 SLC25A30 COG3 FAM216B AKAP11 TPT1-AS1 SOHLH2 RXFP2 SPART-AS1 FLT3 CSNK1A1L SPART SUPT20H ELF1
SERP2 TSC22D1 ADAD2 CNTNAP3B SLC25A15 GPALPP1 FLT1 FOXO1 LACC1 SIAH3 TNFSF11 DNAJC15 CCDC169-SOHLH2 RPS27A CLHC1 RNU6-76P POSTN LINC00547 CBY2 SUCLA2 NUDT15 MED4-AS1 MED4 UFM1 NHLRC3
MIR4305 LINC00332 LINC00548 PDS5B CCDC122 LINC00366 RGCC SMAD9 MTIF2 PROSER1 STOML3 LINC00563 TEX26 RUBCNL ZC3H13 CPB2-AS1 CPB2 ITM2B ERCC2 ERICH6B VWA8 GRIK2 BRCA2 TPTE2P5 ADGRB1
LNX2 COG6 LCP1 LINC00457 ST8SIA1 ARHGEF35 RNU6-66P ESD CYSLTR2 PUF60 NRBP2 LINC02878 CCDC166 SACK1H LINC00571 MIR4664 ZNF707 MAPK15 OR2T34 B3GLCT DCLK1 SLC7A1 MIR937 SCRIB SHARPIN
WDR97 MAF1 CYC1 GPAA1 NAIP EPPK1 MIR661 GUSBP9 LINC00051 TTTY11 RB1-DT LINC00462 HGH1 EXOSC4 IQANK1 SPATA31A6 SPATC1 GRINA PARP10 OPLAH MECOM PIK3R1 MROH1 TRPC4 SCX
HSF1 BOP1 SCRT1 SLC52A2 FBXL6 CATSPERQ DGAT1 MIR939 MIR1234 PLEC RAI14 CELF4 CACNA1C ZNF696 MAFA GLI4 ZFP41 HTR2A ZNF34 ZNF251 FOXP1 CPSF1 LRCH1 FRY PPP1R16A
GPT ADCK5 LRRC14 RECQL4 LRRC24 SLC33A2 C8orf82 FOXH1 KIFC2 HNRNPA1L2 SUGT1 TOP1MT GSDMD NAPRT MROH6 RPL8 DLEU7-AS1 ZNF517 RNASEH2B-AS1 SLC39A4 VPS28 MIR4472-1 B4GALNT4 ALG11 UTP14C
MRPS31P5 NEK3 NEK5 CCDC70 RHPN1 RHPN1-AS1 MIR759 CNMD PCDH8 DHRS12 MIR4703 THSD1 RNASEH2B TIGD5 VPS36 CKAP2 LHFPL6 NBEA RBMY1A3P C8orf33 CTAGE10P MIR3613 DIS3 KCNRG TRIM13
MIR16-1 ZNF16 WDFY2 SPRYD7 EEF1D PYCR3 GPR20 OLFM4 MLNR LINC01300 BORA ARHGAP39 ARL11 EBPL ATP7B MZT1 TONSL RBMY3AP MIR15A TMED10P1 DLEU7 ZNF252P ZNF252P-AS1 FAM124A SERPINE3
MIR5693 LINC00347 LINC00381 CTAGE11P PHF11 CDADC1 SETDB2 KLF5 DENND3 DGKH PIBF1 GSTM1 MTUS2 KPNA3 ST13P4 ZNF7 ZNF250 DLEU2 DLEU1 KCNK9 KCNG2 INTS6 FREM2 SLC45A4 RCBTB2
RBM19 LINC00977 ENOX1 TBC1D4 RNU6-64P TMEM272 ZFTRAF1 COMMD5 MIR1297 OC90 PRKN ZC3H3 ASAP1-IT1 CHRAC1 TTTY19 TTTY18 PTP4A3 PCDH17 ASAP1-IT2 PTOV1 MIR4749 FNDC3A HPYR1 MIR4751 TMEM71
RCBTB1 MIR5194 MIR3186
